Set: TG(18:3(6Z,9Z,12Z)/20:4(5Z,8Z,11Z,14Z)/22:5(4Z,7Z,10Z,13Z,16Z))
Species: Homo sapiens
Database: Harmonizome dataset HMDB Metabolites of Enzymes
Link: http://www.hmdb.ca/metabolites/HMDB53117
Set type: metabolite
Association: protein-metabolite associations by manual literature curation
Measurement: association by literature curation

Genes (34):
APOA1, APOA4, APOA5, APOB, APOC3, APOE, CD36, CEL, CES1, CETP, CPT1A, CPT1B, CPT2, DGAT1, DGAT2, LIPA, LIPC, LIPE, LIPF, LIPG, LPL, MGLL, MOGAT1, MOGAT2, MOGAT3,
MTTP, P4HB, PLB1, PNLIP, PNLIPRP1, PNLIPRP2, PNPLA3, PNPLA4, SLC27A1
